CLUAP1 (Homo sapiens): relations recorded in curated interaction databases

CLUAP1 interacts with ABTB2 (BioGRID) [PMID 33961781]; ACACA (BioGRID) [PMID 29615496]; ACAD11 (BioGRID) [PMID 29615496]; ACP1 (BioGRID) [PMID 29615496]; AKAP8L (BioGRID) [PMID 29615496]; ALDH16A1 (BioGRID) [PMID 29615496]; ALDH1L1 (BioGRID) [PMID 29615496]; ALDH1L2 (BioGRID) [PMID 29615496]; APP (BioGRID) [PMID 21832049]; ARID4A (BioGRID) [PMID 29615496]; ASAP2 (IntAct/BioGRID) [PMID 27173435]; ASNS (BioGRID) [PMID 29615496]; ASPH (BioGRID) [PMID 29615496]; ASPM (BioGRID) [PMID 29615496]; ATAD3A (BioGRID) [PMID 29615496]; ATP5MK (BioGRID) [PMID 29615496]; BAG2 (BioGRID) [PMID 29615496]; BAX (BioGRID) [PMID 29615496]; BBS1 (IntAct/BioGRID) [PMID 27173435]; BBS2 (IntAct/BioGRID) [PMID 27173435, 29615496]; BBS7 (IntAct/BioGRID) [PMID 27173435, 29615496]; BBS9 (IntAct/BioGRID) [PMID 27173435]; BSG (BioGRID) [PMID 29615496]; C6orf120 (BioGRID) [PMID 29615496]; CACYBP (BioGRID) [PMID 29615496].
CLUAP1 interacts with CADPS2 (BioGRID) [PMID 29615496]; CALU (BioGRID) [PMID 29615496]; CBX5 (BioGRID) [PMID 29615496]; CCDC6 (BioGRID) [PMID 29615496]; CCDC88C (BioGRID) [PMID 29615496]; CCNT1 (BioGRID) [PMID 29615496]; CDK4 (BioGRID) [PMID 29615496]; CDKN2A (BioGRID) [PMID 29615496]; CEP170 (BioGRID) [PMID 29615496]; CEP55 (BioGRID) [PMID 29615496]; CFL2 (BioGRID) [PMID 29615496]; CILK1 (IntAct/BioGRID) [PMID 27173435]; CINP (IntAct/BioGRID) [PMID 16189514, 31515488, 32296183]; CKMT2 (BioGRID) [PMID 29615496]; CLU (BIND/BioGRID) [PMID 15480429]; CNP (BioGRID) [PMID 29615496]; CRACR2A (IntAct/BioGRID) [PMID 26186194, 28514442, 33961781]; CSNK2A2 (BioGRID) [PMID 29615496]; CYP51A1 (BioGRID) [PMID 29615496]; DHRS7 (BioGRID) [PMID 29615496]; DNAJA1 (BioGRID) [PMID 29615496]; DNAJA2 (BioGRID) [PMID 29615496]; DNAJA3 (BioGRID) [PMID 29615496]; DNAJB12 (BioGRID) [PMID 29615496]; DNAJB6 (BioGRID) [PMID 29615496].
CLUAP1 interacts with DNAJC9 (BioGRID) [PMID 29615496]; DPM1 (BioGRID) [PMID 29615496]; DYNC2I2 (BioGRID) [PMID 29615496]; ECI1 (BioGRID) [PMID 29615496]; EFNB1 (BioGRID) [PMID 29615496]; ELAVL1 (BioGRID) [PMID 19322201]; ELOVL5 (BioGRID) [PMID 29615496]; EMD (BioGRID) [PMID 29615496]; ESYT2 (BioGRID) [PMID 29615496]; EXOC4 (BioGRID) [PMID 29615496]; EXOC7 (BioGRID) [PMID 29615496]; FAR1 (BioGRID) [PMID 29615496]; FDFT1 (BioGRID) [PMID 29615496]; FH (BioGRID) [PMID 29615496]; FKBP5 (BioGRID) [PMID 29615496]; FSCN1 (BioGRID) [PMID 29615496]; FSIP2 (BioGRID) [PMID 29615496]; FTO (BioGRID) [PMID 29615496]; GNG12 (BioGRID) [PMID 29615496]; GOLGA4 (BioGRID) [PMID 33961781]; GPR50 (BioGRID) [PMID 29615496]; GRN (BioGRID) [PMID 29615496]; GTF3C1 (BioGRID) [PMID 29615496]; H2AZ2 (BioGRID) [PMID 29615496]; HAX1 (BioGRID) [PMID 29615496].
CLUAP1 interacts with HCLS1 (BioGRID) [PMID 29615496]; HEATR6 (BioGRID) [PMID 29615496]; HIGD1A (BioGRID) [PMID 29615496]; HMGCR (BioGRID) [PMID 29615496]; HSP90AA1 (BioGRID) [PMID 29615496]; HSP90AB1 (BioGRID) [PMID 29615496]; HSP90AB4P (BioGRID) [PMID 29615496]; HSPA1A (BioGRID) [PMID 29615496]; HSPA1B (BioGRID) [PMID 29615496]; HSPA5 (BioGRID) [PMID 29615496]; HSPA6 (BioGRID) [PMID 29615496]; HSPA7 (BioGRID) [PMID 29615496]; HSPA8 (BioGRID) [PMID 29615496]; HSPB1 (BioGRID) [PMID 29615496]; HUWE1 (BioGRID) [PMID 29615496]; HYOU1 (BioGRID) [PMID 29615496]; ICMT (BioGRID) [PMID 29615496]; IFT172 (IntAct/BioGRID) [PMID 27173435, 29615496]; IFT20 (IntAct/BioGRID) [PMID 27173435, 29615496]; IFT22 (BioGRID) [PMID 29615496, 33961781]; IFT25 (BioGRID) [PMID 29615496, 35271311]; IFT27 (IntAct/BioGRID) [PMID 27173435, 29615496, 33961781]; IFT46 (IntAct/BioGRID) [PMID 27173435, 29615496, 33961781]; IFT52 (BioGRID) [PMID 29615496]; IFT56 (BioGRID) [PMID 29615496].
CLUAP1 interacts with IFT57 (IntAct/BioGRID) [PMID 26186194, 27173435, 28514442, 29615496, 33961781]; IFT70A (IntAct/BioGRID) [PMID 27173435, 28514442, 29615496, 33961781]; IFT70B (IntAct/BioGRID) [PMID 27173435, 28514442, 29615496, 33961781]; IFT74 (BioGRID) [PMID 29615496]; IFT80 (IntAct/BioGRID) [PMID 27173435, 29615496]; IFT81 (BioGRID) [PMID 29615496]; IFT88 (IntAct/BioGRID) [PMID 27173435, 29615496]; INA (BioGRID) [PMID 29615496]; IQGAP1 (BioGRID) [PMID 29615496]; IQGAP2 (BioGRID) [PMID 29615496]; IQGAP3 (BioGRID) [PMID 29615496]; IRS4 (BioGRID) [PMID 29615496]; ISYNA1 (BioGRID) [PMID 29615496]; JMJD6 (BioGRID) [PMID 29615496]; JPH1 (BioGRID) [PMID 29615496]; KATNIP (IntAct) [PMID 26714646]; KDELR2 (BioGRID) [PMID 29615496]; KIF2A (BioGRID) [PMID 29615496]; KXD1 (BioGRID) [PMID 33961781]; LCA5 (IntAct/BioGRID) [PMID 26638075]; LIG1 (BioGRID) [PMID 29615496]; LMNB2 (BioGRID) [PMID 29615496]; LTN1 (BioGRID) [PMID 29615496]; MAGEA11 (IntAct/BioGRID) [PMID 16189514, 25416956, 32296183]; MAPK1 (BioGRID) [PMID 29615496].
CLUAP1 interacts with MAPK3 (BioGRID) [PMID 29615496]; MGST3 (BioGRID) [PMID 29615496]; MID1IP1 (BioGRID) [PMID 29615496]; MOGS (BioGRID) [PMID 29615496]; MRFAP1 (BioGRID) [PMID 29615496]; MRPS28 (BioGRID) [PMID 29615496]; MYO1B (BioGRID) [PMID 29615496]; MYOG (IntAct/BioGRID) [PMID 25416956, 31515488, 32296183]; NCAPG2 (BioGRID) [PMID 29615496]; NDUFAB1 (BioGRID) [PMID 29615496]; NEFM (BioGRID) [PMID 29615496]; NISCH (BioGRID) [PMID 29615496]; NXF1 (BioGRID) [PMID 22658674]; OGFR (BioGRID) [PMID 29615496]; PCK1 (BioGRID) [PMID 33961781]; PDGFA (BioGRID) [PMID 29615496]; PDS5B (BioGRID) [PMID 29615496]; PELO (BioGRID) [PMID 29615496]; PGAM5 (BioGRID) [PMID 29615496]; PGRMC1 (BioGRID) [PMID 29615496]; PHF6 (BioGRID) [PMID 29615496]; PHKA1 (BioGRID) [PMID 29615496]; PNKP (BioGRID) [PMID 29615496]; PPA2 (BioGRID) [PMID 29615496]; PREB (BioGRID) [PMID 29615496].
CLUAP1 interacts with PSMC5 (BioGRID) [PMID 29615496]; PSME2 (BioGRID) [PMID 29615496]; PTDSS1 (BioGRID) [PMID 29615496]; PTGES3 (BioGRID) [PMID 29615496]; PUS7 (BioGRID) [PMID 29615496]; RBM39 (BioGRID) [PMID 29615496]; RICTOR (BioGRID) [PMID 29615496]; RPL22L1 (BioGRID) [PMID 29615496]; RPL35 (BioGRID) [PMID 29615496]; RTL8C (BioGRID) [PMID 29615496]; SART1 (BioGRID) [PMID 29615496]; SCCPDH (BioGRID) [PMID 29615496]; SCD (BioGRID) [PMID 29615496]; SCFD1 (BioGRID) [PMID 29615496]; SCOC (BioGRID) [PMID 29615496]; SDHB (BioGRID) [PMID 29615496]; SEC22B (BioGRID) [PMID 29615496]; SEC61B (BioGRID) [PMID 29615496]; SEC62 (BioGRID) [PMID 29615496]; SEPTIN10 (BioGRID) [PMID 29615496]; SHMT2 (BioGRID) [PMID 22658674]; SLAIN1 (BioGRID) [PMID 29615496]; SLC25A10 (BioGRID) [PMID 29615496]; SLC25A11 (BioGRID) [PMID 29615496]; SLC25A13 (BioGRID) [PMID 29615496].
CLUAP1 interacts with SLC25A19 (BioGRID) [PMID 29615496]; SLC25A22 (BioGRID) [PMID 29615496]; SLC25A3 (BioGRID) [PMID 29615496]; SLC25A5 (BioGRID) [PMID 29615496]; SLC25A6 (BioGRID) [PMID 29615496]; SLC27A4 (BioGRID) [PMID 29615496]; SLC35E1 (BioGRID) [PMID 29615496]; SLC35F6 (BioGRID) [PMID 29615496]; SLC7A11 (BioGRID) [PMID 29615496]; SLX9 (BioGRID) [PMID 29615496]; SMNDC1 (BioGRID) [PMID 29615496]; SNAP23 (BioGRID) [PMID 29615496]; SNAP29 (BioGRID) [PMID 29615496]; SPNS1 (BioGRID) [PMID 29615496]; SPTLC1 (BioGRID) [PMID 29615496]; SRP14 (BioGRID) [PMID 29615496]; SRP9 (BioGRID) [PMID 29615496]; SRPRA (BioGRID) [PMID 29615496]; SRPRB (BioGRID) [PMID 29615496]; SSR1 (BioGRID) [PMID 29615496]; STX18 (IntAct/BioGRID) [PMID 27173435]; SUGT1 (BioGRID) [PMID 29615496]; TBCD (BioGRID) [PMID 29615496]; TBL2 (BioGRID) [PMID 29615496]; TCAF1 (BioGRID) [PMID 29615496].
CLUAP1 interacts with TECR (BioGRID) [PMID 29615496]; TFAM (BioGRID) [PMID 29615496]; TFPI2 (BioGRID) [PMID 33961781]; TIMM13 (BioGRID) [PMID 29615496]; TIMM8A (BioGRID) [PMID 29615496]; TIMM8B (BioGRID) [PMID 29615496]; TMCO1 (BioGRID) [PMID 29615496]; TMEM165 (BioGRID) [PMID 29615496]; TMEM205 (BioGRID) [PMID 29615496]; TOMM40 (BioGRID) [PMID 29615496]; TP53 (BioGRID) [PMID 29615496]; TPM1 (BioGRID) [PMID 29615496]; TRAF3IP1 (IntAct/BioGRID) [PMID 27173435, 29615496]; TRAF4 (BioGRID) [PMID 29615496]; TRIM56 (BioGRID) [PMID 29615496]; TRIP6 (BioGRID) [PMID 29615496]; TTC8 (BioGRID) [PMID 29615496]; TXLNG (BioGRID) [PMID 29615496]; UBA6 (BioGRID) [PMID 33961781]; UBE2E1 (BioGRID) [PMID 33961781]; UBXN10 (BioGRID) [PMID 26389662]; VAPA (BioGRID) [PMID 29615496]; VAPB (BioGRID) [PMID 29615496]; VCP (BioGRID) [PMID 26389662]; VRK3 (BioGRID) [PMID 28927264].
CLUAP1 interacts with VTI1B (BioGRID) [PMID 29615496]; WDR5 (BioGRID) [PMID 29615496]; WDR6 (BioGRID) [PMID 29615496].
CLUAP1 is in a complex with IFT172 (IntAct) [PMID 14681455, 22118932, 23945166, 26498262, 26980730, 29272450]; IFT20 (IntAct) [PMID 14681455, 22118932, 23945166, 26498262, 26980730, 29272450]; IFT22 (IntAct) [PMID 14681455, 22118932, 23945166, 26498262, 26980730, 29272450]; IFT25 (IntAct) [PMID 14681455, 22118932, 23945166, 26498262, 26980730, 29272450]; IFT27 (IntAct) [PMID 14681455, 22118932, 23945166, 26498262, 26980730, 29272450]; IFT46 (IntAct) [PMID 14681455, 22118932, 23945166, 26498262, 26980730, 29272450]; IFT52 (IntAct) [PMID 14681455, 22118932, 23945166, 26498262, 26980730, 29272450]; IFT56 (IntAct) [PMID 14681455, 22118932, 23945166, 26498262, 26980730, 29272450]; IFT57 (IntAct) [PMID 14681455, 22118932, 23945166, 26498262, 26980730, 29272450]; IFT70B (IntAct) [PMID 14681455, 22118932, 23945166, 26498262, 26980730, 29272450]; IFT74 (IntAct) [PMID 14681455, 22118932, 23945166, 26498262, 26980730, 29272450]; IFT80 (IntAct) [PMID 14681455, 22118932, 23945166, 26498262, 26980730, 29272450]; IFT81 (IntAct) [PMID 14681455, 22118932, 23945166, 26498262, 26980730, 29272450]; IFT88 (IntAct) [PMID 14681455, 22118932, 23945166, 26498262, 26980730, 29272450]; TRAF3IP1 (IntAct) [PMID 14681455, 22118932, 23945166, 26498262, 26980730, 29272450].